microRNA set: positive regulation of timing of catagen (GO:0051795)
Species: Homo sapiens
Database: miEAA, GO Annotations indirect mature

microRNAs (43):
- hsa-miR-378h
- hsa-miR-8058
- hsa-miR-199a-5p
- hsa-miR-378d
- hsa-miR-6832-3p
- hsa-miR-422a
- hsa-miR-631
- hsa-miR-375-3p
- hsa-miR-3679-3p
- hsa-miR-378c
- hsa-miR-4522
- hsa-miR-5009-5p
- hsa-miR-378a-3p
- hsa-miR-4446-5p
- hsa-miR-3661
- hsa-miR-148a-3p
- hsa-miR-20a-3p
- hsa-miR-378b
- hsa-miR-6826-3p
- hsa-miR-885-5p
- hsa-miR-142-5p
- hsa-miR-21-5p
- hsa-miR-145-5p
- hsa-miR-335-5p
- hsa-miR-23a-5p
- hsa-miR-378f
- hsa-miR-23b-5p
- hsa-miR-619-3p
- hsa-miR-137-3p
- hsa-miR-153-5p
- hsa-miR-3690
- hsa-miR-4671-5p
- hsa-miR-510-3p
- hsa-miR-29b-3p
- hsa-miR-4699-5p
- hsa-miR-200a-3p
- hsa-miR-141-3p
- hsa-miR-889-5p
- hsa-miR-193a-3p
- hsa-miR-345-5p
- hsa-miR-378e
- hsa-miR-378i
- hsa-miR-7151-5p
